Organism: Homo sapiens
Source: miEAA, NPInter mature

microRNAs (10):
hsa-miR-335-3p, hsa-miR-31-5p, hsa-miR-151b, hsa-miR-151a-3p, hsa-miR-28-3p, hsa-miR-1298-5p, hsa-miR-708-3p, hsa-miR-4500, hsa-miR-4458, hsa-miR-3139

microRNA set: INIP
